# glyoxylate metabolic process

Organism: Rattus norvegicus
Source: Gene Ontology annotations
Aspect: biological process
Evidence codes: IBA biological aspect of ancestor; IEA electronic annotation; ISO sequence orthology; ISS sequence or structural similarity

The chemical reactions and pathways involving glyoxylate, the anion of glyoxylic acid, HOC-COOH.

Genes annotated directly (5):
- Agxt (alanine--glyoxylate aminotransferase): acts upstream of or within, ISO | involved in, ISS; ISO
- Grhpr (glyoxylate and hydroxypyruvate reductase): involved in, IEA; ISO
- Hoga1 (4-hydroxy-2-oxoglutarate aldolase 1): involved in, IEA; ISO
- Hyi (hydroxypyruvate isomerase): involved in, IBA
- Mgat4a (alpha-1,3-mannosyl-glycoprotein 4-beta-N-acetylglucosaminyltransferase A): involved in, ISS

Further genes annotated to more specific terms (1):
- Agxt2 (alanine-glyoxylate aminotransferase 2)

Identifier: GO:0046487
Synonyms: glyoxylate metabolism
Parent terms: is a aldehyde metabolic process; is a monocarboxylic acid metabolic process
Child terms with annotated genes: glyoxylate catabolic process (3)
